Gene list: PMC6547541-13059 2019 1713 MOESM2 ESM.xlsx-Betw DN-Unnamed 58
Species: Homo sapiens
Database: Enrichr library Rummagene signatures
Study: PMC6547541
Set type: gene sets mined from supplementary tables of open-access papers
Resource: https://rummagene.com/

Labelled down (66):
HMGA1 IRAK1 IRF7 JUN LEPR MKNK2 MMP11 MMP2 MYO1C NFE2L2 NME1-NME2 NME2 NME2P1 NOTCH3 NR1H2 NR1H4 NUCLEOLIN OVOL1 PIM1 PKHD1 PLA2G10 PLCB4 PPM1G PRKAR1A PRKRA
PRLR PSMB10 PSMD3 PTPN22 RAB6A RAB6C RAB6D RALY REL RTF1 RUNX1 RUVBL2 SAFB SAFB2 SEMA3E SEPHS2 SFPQ SLC4A2 SMAD6 SMO SNCA SOD2 SREBF2 TADA3 TAF11
TAGLN3 TCF3 TFE3 TGIF2 TNIP1 TRADD TRIM32 TRIM9 TUBB4A WDR5 WWC1 XRCC6 YTHDF2 ZC3H12A ZMIZ2 ZNF207
